# ZNF584 (zinc finger protein 584)

Organism: Homo sapiens
Source: ChEA3, GTEx co-expression library
Content: the 300 genes whose expression follows the factor's most closely across GTEx samples

Co-expressed genes (300):
ZNF629 RPUSD2 UQCC4 RNASEH1 PSMD7 FASTKD2 TRMT10C TIMM22 NOP16 ABCF2 ZNF287 RRP15 TRMT61B TSR1 DDX19A EIF2S1 MRPS17 MRPL58 PSMC2 POLR1G UTP15 NUFIP1 TIMM8A BYSL MRPS30
PET117 OGFOD1 ZNF416 STOML2 KPNA6 METTL2A TMEM203 MRPL4 DDX1 POP7 UBE3C COA7 ALKBH2 MRPL15 LRRC47 ABRAXAS2 GRWD1 ZNF778 ZNF324B MRM3 TIMM17A PSMD3 EXOSC6 TIMM44 MRPS2
PDAP1 HCCS MRPL46 AIRIM MTERF3 SRP68 AFG3L2 NDUFAF2 NCBP2AS2 NOP14 BMS1 PSMD11 LTV1 DHX29 ZNF749 STRAP PNO1 RPP14 NDUFAF5 E2F6 PSMB5 MALSU1 SATL1 TWNK MAK16
AP4E1 MUL1 MRPS27 KRR1 MRPS16 MRPS18C MDH2 CHCHD4 PSMD1 ZNF256 RDH14 PUS7 POLR1A RPF2 EXOSC7 WDR12 TMEM186 LSM1 RRS1 DCUN1D5 PCGF6 TIGD5 ZNG1B THAP4 TIMM23B
PSMB6 APOOL MRPL37 UTP4 ZNF16 GPATCH4 WDR43 EIF2B3 NAA15 MIPEP TRAPPC2B MRPS22 POLR1F TFB2M PRKAG1 C5orf22 SUPV3L1 PLAA KTN1-AS1 ABCF1 VDAC2 PTCD2 L2HGDH RIOK2 RRP9
ZNF134 IDH3A WDR74 ETF1 MCAT UBXN2A GTF3C4 SHQ1 MRPS23 PSMD8 ZSCAN21 RAD23B CTU2 PSMC1 USP14 UBQLN1 BZW2 DNAJC24 AIMP2 TIMM29 PARS2 BCL2L13 PPP5C URB2 PINX1
BTF3L4 PGAM5 ZNF17 SLC25A26 NUDT19 NAA30 DNAJC11 MRPL22 MRPL9 ALKBH8 GEMIN5 ZNF777 MPHOSPH10 PSMC3 PARG GNL2 NOL10 MRM2 MRPS18B UTP11 VDAC1 UBE3A FYTTD1 MRPS12 PRKRA
CS DPH2 CDC37L1 CSNK2A1 METAP2 MRPS10 OPA3 METTL2B IPO7 CLIP1 CHCHD3 TYW2 CLPX ZNF805 PPTC7 CUL4A MAPKAPK5 SRFBP1 LCMT2 TACC2 GTPBP4 MIX23 NUBPL NTAQ1 NFIC
DDX28 NFX1 BRF2 POLR3E MRPL1 NDUFS4 TSFM SDAD1 PRMT5 TATDN1 SCO1 FASTKD5 DLST EARS2 NIFK MRPL36 MRPS35 SEH1L TMEM170A TRMT6 MRPL2 MRPS9 DHX33 ZNF649 ZW10
ARL5A NOC2L ZNF773 MRPL20 NSMCE2 NHLRC1 UBIAD1 FARSB MRPS18A PDCD2L EMC6 NOL4L PDF DNAJA2 FAM185A GFM1 DAP3 AKT1S1 UQCRHL COQ6 WDR3 PSMD12 MFN2 IMP4 TRIAP1
PDHX CCT6A PSMD14 COPS4 ICMT RAB12 SSBP1 ALKBH3 DLAT RRN3 RSRP1 NAF1 DPH6 FH POLR3B FAM86C1P CCDC43 COX10 MTFMT ABCB7 POLDIP2 TIMM21 NANP PSMA1 DNAJA3
ZNF770 MBTPS2 RPP40 UFSP1 PSMC4 HMGN3-AS1 KPNA4 RRAGA NOM1 RPTOR GTPBP8 INTS5 UQCRFS1 PANX1 MRPS7 ZCCHC4 MECR SMIM26 MRS2 WBP4 PTPN18 PTPN14 DNTTIP2 ZNF530 ZNF77
